Organism: Macaca mulatta
Source: Gene Ontology annotations
Aspect: molecular function
Evidence codes: IEA electronic annotation

Genes annotated directly (1):
- ALDH18A1 (aldehyde dehydrogenase 18 family member A1): enables, IEA

GO term: delta1-pyrroline-5-carboxylate synthetase (NADP+) activity
Catalysis of the reaction: ATP + H+ + L-glutamate + NADPH = ADP + L-glutamate 5-semialdehyde + NADP+ + phosphate.
Identifier: GO:0017084
Synonyms: D1-pyrroline-5-carboxylate synthetase activity
Parent terms: is a oxidoreductase activity, acting on the aldehyde or oxo group of donors, NAD or NADP as acceptor
